GUTHION
Homo sapiens, DGIdb

Targets (12):
- MAPT (microtubule associated protein tau): DTC
- PLK1 (polo like kinase 1): DTC
- MAPK1 (mitogen-activated protein kinase 1): DTC
- ESR1 (estrogen receptor 1): DTC
- VDR (vitamin D receptor): DTC
- WRN (WRN RecQ like helicase): DTC
- CYP3A4 (cytochrome P450 family 3 subfamily A member 4): DTC
- HSD17B10 (hydroxysteroid 17-beta dehydrogenase 10): DTC
- KAT2A (lysine acetyltransferase 2A): DTC
- HPGD (15-hydroxyprostaglandin dehydrogenase): DTC
- ALOX15 (arachidonate 15-lipoxygenase): DTC
- ALDH1A1 (aldehyde dehydrogenase 1 family member A1): DTC
